Dextrothyroxine
Homo sapiens, Harmonizome dataset DrugBank Drug Targets

Link: http://www.drugbank.ca/drugs/DB00509
Set type: drug
Association: protein-drug associations by manual literature curation
Measurement: association by literature curation

Genes (8):
SLC7A5, SLCO1B1, SLCO1C1, SLCO4A1, SLCO4C1, THRA, THRB, TPO
